WAY-347787
Homo sapiens, Probes & Drugs

Targets (4):
- L3MBTL1 (L3MBTL histone methyl-lysine binding protein 1): biochemical pActivity 6.1
- HSD17B10 (hydroxysteroid 17-beta dehydrogenase 10): biochemical pActivity 4.5
- KDM4E (lysine demethylase 4E): biochemical pActivity 4.6
- ALDH1A1 (aldehyde dehydrogenase 1 family member A1): biochemical pActivity 4.45
